Gene list: carboxylation
Species: Homo sapiens
Database: Harmonizome dataset GeneRIF Biological Term Annotations
Set type: biological term
Association: gene-biological term associations from literature-supported statements describing functions of genes
Measurement: association by literature curation

Genes (8):
- ACLY (ATP citrate lyase)
- EPAS1 (endothelial PAS domain protein 1)
- F9 (coagulation factor IX)
- GGCX (gamma-glutamyl carboxylase)
- IDH1 (isocitrate dehydrogenase (NADP(+)) 1)
- IDH2 (isocitrate dehydrogenase (NADP(+)) 2)
- MGP (matrix Gla protein)
- VKORC1 (vitamin K epoxide reductase complex subunit 1)
